Organism: Homo sapiens
Source: Enrichr library InterPro Domains 2019
Set type: genes whose proteins contain a domain or belong to a family
Resource: https://www.ebi.ac.uk/interpro/

Genes (728):
HCAR3 OR1I1 NMUR1 OR5D18 OR5B21 OR2L13 TAAR2 OR4F16 OR5J2 OR13F1 OR2L2 OR56A3 C5AR2 OR2A25 CCR1 CXCR6 OR10T2 OR4F5 OR9G4 OR52E6 GPR55 OPN5 OR52H1 HTR1A GALR2
OR4A8 DRD1 GRPR MRGPRX2 GPR42 GPR37L1 OR2C1 OR2B8 MRGPRX4 OR2T8 OR12D3 OR1B1 GPR52 OR2M5 SUCNR1 OR10V1 OR8H3 OR5P2 OR2A14 GPR25 OR5H2 OR2AG2 OR6C70 OR4F6 LTB4R2
OR10G6 ADORA2B LPAR6 LPAR5 OR1E2 OR5H15 OR2T10 HTR1E OR7A2P OR2L8 ADORA1 OR2B6 S1PR2 BDKRB1 OR5AN1 PRLHR C5AR1 OR5AR1 OR4C16 OR2T12 OR11H12 PTGFR OR5C1 OR10A4 OR10H5
ADRA2A OR51F2 C3AR1 OR10J4 GPR142 OR2AT4 OR10H3 OR1L4 OR2AK2 P2RY6 OR5AK3P OR51F1 OR10R2 OR6J1 GPR139 GPR160 OPRD1 OR11L1 OR8A1 OR2V1 CCR7 S1PR1 OR1J4 OR52N1 OPN3
OR4K17 OR52B2 OR2T1 OR51A2 OR6M1 OR5H1 OR7G1 OR8B4 OR9G9 OR2AP1 OR4F3 MC3R GPER1 OR5H8 OR2A2 HCRTR1 FSHR OR2T6 TACR1 KISS1R TAAR6 AGTR2 TAS2R9 OR5L1 HTR2A
OR2T34 HCRTR2 OR6T1 OR1F12P OR9A4 OR2T3 OR8K5 F2R OR5M1 LPAR2 P2RY10 OR5M10 GPR152 OR2J2 UTS2R OR5V1 OR5D14 LHCGR OR51M1 OR4C6 OR2J3 OR2M3 OR2T11 GPR12 TACR3
OR1S2 GPR78 OR51I1 OR2V2 MCHR1 OR1J1 OR10W1 TAAR9 OR1D5 P2RY4 BDKRB2 CNR1 NPY2R OR4X1 OR2G3 CXCR4 GPR84 GPR82 RXFP3 OR52Z1 OR3A4P OR1A1 OR5W2 LPAR4 LTB4R
OR8J1 OR52B4 GPR6 OR5AL1 OR1L3 OR51S1 OR6S1 OPN1MW P2RY13 OR6P1 GPR18 GPR87 HRH1 OR5AP2 GPR4 OR10A3 OR52L2P OR4C12 OR1J2 OR8D2 GPR34 OR2Z1 GPR32 OR2B11 OR10G7
OR5K2 OR5D13 GPR153 OR5AC2 ADRA1B OPN1MW2 CCR3 VN1R1 S1PR4 OR2M2 OR13G1 OR9Q1 GPR20 OR4K2 GPR62 NMBR OR6C3 OR14L1 OR6V1 GPR27 OR8B8 QRFPR SSTR1 OR56A4 OR2W1
OR2I1 OR4F21 GPR162 OR8G1 OR51A7 OR13J1 OR2A42 OR6B2 AVPR2 MC4R OR5L2 RRH OR2T29 NPBWR1 OR2F2 OR10H4 OR52N4 OR5G3 GPR176 ADRA1D OR5T3 TAAR1 OR5H14 MC2R OR8D4
OR4N2 MTNR1B OR9A2 ADRB3 OR4K1 OR1E3 OR2F1 OR2Y1 PTGER4 OR10G2 OR10Q1 OPRK1 ACKR3 S1PR3 OR8U1 OR4K3 OR4D10 PTGER2 OR1N1 OR13C7 OR4K14 TAS2R8 OR8H2 OR4S1 OR2A4
CYSLTR2 OR4M1 TAAR8 OR4X2 FFAR2 OR10K2 OR13C3 OR4M2 BRS3 CXCR2 OR51D1 HTR5A OR2T35 OR9A1P OR52E1 CCR2 OR5D16 OR5B3 EDNRB GPR26 OXER1 NPFFR1 OR5AS1 OR52N5 HRH4
OR51B4 MC1R GPR17 LPAR3 MRGPRD GPR146 OR8G3 NPY5R OR6Y1 GPR22 OR4K5 OR2H2 OR52N2 OR1L1 OR14C36 PROKR1 NPY1R OR8G2P OR5AU1 GPR174 OR13C9 MCHR2 OR4Q2 OR10A5 GPR83
CXCR5 AVPR1A MC5R CCR8 OR14I1 P2RY8 OR3A3 CCKAR CX3CR1 OR11H7 FPR2 CHRM4 OR6X1 OR1D2 OR8U9 HCAR1 PROKR2 OR7G3 GNRHR2 OR5AC1 OR4D6 OR51E1 OR10D4P OPN1MW3 OR51A4
OR5B12 OPRM1 OR51G2 GPR33 OR52L1 OR52E2 OR5B17 OR6C68 VN1R4 OR4N4 OR6K6 OR5K4 OR56A1 OR2G2 TAS2R42 CHRM1 OR10J5 PTGDR2 OR10H1 CXCR3 OR2J1 GPR65 GPR149 OR11H1 GPR31
OR2A12 CXCR1 OR4Q3 NPBWR2 OR8I2 P2RY11 RXFP2 DRD4 OR56B2 OR52M1 OR2A7 OR10G4 OR2T33 OR1S1 OR8U8 OR4F17 OR52I1 OR5F1 OR51H1 OR2M7 MRGPRX3 PTAFR MRGPRF CNR2 EDNRA
OR51V1 OR52R1 LPAR1 XCR1 GPR119 OR6C75 OR4A16 GPR45 OR3A2 GPR173 OR4C13 MRGPRE OR51J1 CCR4 P2RY14 CCR5 OR14A2 OR56B4 OR4A15 CCKBR SSTR5 GPR88 NMUR2 OR10P1 OR4F15
CHRM5 OXTR GPR15 OR5T2 P2RY12 OR5M9 OR6C4 GPR68 OR13C6P MAS1 OR14K1 GPR61 ACKR2 CCRL2 GPR148 DRD2 NPFFR2 OR52K2 OR5P3 ADRB2 OR6C1 OR4E2 OR4D2 OR13C8 OR5H6
ADRA2B OR4A47 OR10AD1 SSTR4 OR10G8 GPR39 ACKR4 TAAR5 OR1L8 OR2K2 OR10AG1 P2RY2 OR51T1 CCR9 GPR32P1 GPR150 OR5K1 OR4C11 OR6C76 OR7A5 OR4L1 P2RY1 MLNR HTR1B OR1D4
HTR6 TSHR OR2L3 OR52E4 OR12D1 VN1R2 GPR132 GHSR OR13C2 OR2T5 GPR151 OR2B3 OR10S1 OR8K3 OR4C46 GPR183 CMKLR1 OR13A1 OR5I1 LGR5 OR2W6P OR2T2 OR2S2 OPN1LW OR8B2
OR4N5 OR6F1 OR56B1 OR2W3 OR56A5 OR4C5 OR4K15 HTR2C HTR1D OPN4 OR5AK2 F2RL3 FPR3 OR52P1 GPR85 HTR7 OR7G2 MAS1L OR3A1 NTSR1 PTGIR OR1E1 HCAR2 OPN1SW OR10Z1
OR2A1 OR11G2 OR10J3 OR8G5 OR12D2 OR1M1 OR8K1 OR6C65 RXFP1 OR2H1 SSTR2 TBXA2R OR5A1 OR11H6 OR5M3 OR7D4 OR6K2 OR52I2 NPSR1 OR11H2 GPR135 OR14J1 OR2L5 OR4D5 OR8J3
OR1A2 OR1F2P GPR21 OR52E5 OR51I2 OR4K13 ADORA3 ACKR5 GPR161 OR4S2 OR51G1 OR4F4 OR8D1 DRD3 F2RL1 OR13D1 OR6A2 OR5A2 OR7D2 GPR19 CYSLTR1 OR4P4 MRGPRX1 OR1Q1 CHRM3
OR9K2 OR2T27 OR4F29 GPR3 ADORA2A RXFP4 OR4C45 OR10C1 SSTR3 OR6B1 OR2AJ1 OR1G1 RGR OR9Q2 GPR157 OR51B6 GALR1 OR10D3 HRH3 OR52A1 OR51E2 OR4B1 OR8J2 APLNR FPR1
OR6C6 OR7C1 OR4D9 PTGDR OR10G3 HRH2 OR51B5 OR10X1 OR8B3 TRHR OR2A5 OR6B3 OR5T1 CHRM2 OR5M11 GPR141 GPR75 OR52A5 OR2T7 OR52B6 OR6Q1 OR2AE1 RHO HTR4 OR2D3
DRD5 OR9G1 OR51B2 OR4A4P OR2D2 OR51Q1 OR8H1 GALR3 CCR10 OR2C3 OR10H2 OR1P1 OR5M8 OR52D1 F2RL2 TACR2 OR6C2 OR5K3 OR2G6 VN1R17P PTGER1 OR4C3 OR10A2 GPR101 OR11A1
OR1N2 VN1R3 OR9I1 FFAR3 OR4C15 OR2T4 GPR171 OR4E1 MTNR1A OR10J6P OR2W5 LGR4 CCR6 OXGR1 OR10A7 OR8S1 OR10A6 OR1C1 OR51L1 OR7E24 OR52E8 OR52J3 NTSR2 OR13H1 OR2B2
OR14A16 OR2M4 OR13C4 GPR37 NPY4R HTR1F OR11H4 OR10K1 OR7A17 OR52W1 OR6N2 OPRL1 PTGER3 TAS2R7 TAAR3P OR13C5 OR6C74 OR4A5 OR8U3 OR2AG1 MRGPRG OR52A4P OR5B2 OR10G9 GPR50
OR6K3 FFAR1 OR1K1 FFAR4 OR1F1 NPY6RP OR8B12 ADRB1 OR7A10 OR10J1 GPR35 CMKLR2 OR10AC1 OR52K1 OR4D1 GNRHR OR6N1 AGTR1 ADRA2C GPR63 OR1L6 OR4D11 S1PR5 AVPR1B OR7C2
HTR2B GPBAR1 ADRA1A

Gene set: GPCR, rhodopsin-like, 7TM
